Organism: Mus musculus
Source: Gene Ontology annotations
Aspect: biological process
Evidence codes: IBA biological aspect of ancestor; IDA direct assay; IEA electronic annotation; IGI genetic interaction; IMP mutant phenotype; ISO sequence orthology

Genes annotated directly (9):
- Bcl2 (B cell leukemia/lymphoma 2): involved in, IEA; ISO
- Chrna4 (cholinergic receptor, nicotinic, alpha polypeptide 4): acts upstream of or within, IMP PMID:10235262; IDA PMID:12871652; IGI with Chrnb2 PMID:15741168 | involved in, IBA; IEA; ISO
- Chrna5 (cholinergic receptor, nicotinic, alpha polypeptide 5): acts upstream of or within, IMP PMID:9495872 | involved in, IBA; IEA
- Chrna7 (cholinergic receptor, nicotinic, alpha polypeptide 7): acts upstream of or within, IMP PMID:17291692; IMP PMID:9495872 | involved in, IGI with Mapk1 (occurs in hippocampal formation) PMID:11404397; ISO; IEA
- Chrnb2 (cholinergic receptor nicotinic beta 2 subunit): acts upstream of or within, IMP PMID:10235262; IGI with Chrnb4 PMID:10531434; IMP PMID:15215293; IMP PMID:15489024; 3 more | involved in, ISO; IEA
- Chrnb4 (cholinergic receptor, nicotinic, beta polypeptide 4): acts upstream of or within, IGI with Chrnb2 PMID:10531434
- Hmox1 (heme oxygenase 1): involved in, IEA; ISO
- Lypd1 (Ly6/Plaur domain containing 1): acts upstream of or within, IMP PMID:19246390
- Mapk1 (mitogen-activated protein kinase 1): involved in, IGI with Chrna7 (occurs in hippocampal formation) PMID:11404397; ISO

Genes annotated directly: involved in, IEA (22):
- Slc6a3 (solute carrier family 6 (neurotransmitter transporter, dopamine), member 3)
- Edn1 (endothelin 1)
- Gnat3 (G protein subunit alpha transducin 3)
- Casp3 (caspase 3)
- Oprk1 (opioid receptor, kappa 1)
- Ppp1r9b (protein phosphatase 1, regulatory subunit 9B)
- mt-Nd6 (NADH dehydrogenase 6, mitochondrial)
- Avp (arginine vasopressin)
- Gpx1 (glutathione peroxidase 1)
- Star (steroidogenic acute regulatory protein)
- Nkx6-1 (NK6 homeobox 1)
- Gabbr1 (gamma-aminobutyric acid type B receptor subunit 1)
- Oprd1 (opioid receptor, delta 1)
- Kcnk1 (potassium channel, subfamily K, member 1)
- Drd2 (dopamine receptor D2)
- Creb1 (cAMP responsive element binding protein 1)
- Fosb (Fos B proto-oncogene, AP-1 transcription factor subunit)
- Penk (preproenkephalin)
- Mmp2 (matrix metallopeptidase 2)
- Pdx1 (pancreatic and duodenal homeobox 1)
- Pnoc (prepronociceptin)
- mt-Nd4 (NADH dehydrogenase 4, mitochondrial)

Genes annotated directly: involved in, ISO; IEA (5):
Abat Atp1a2 Ntrk1 Prss2 Tacr1

Genes annotated directly: involved in, ISO (4):
- Il13 (interleukin 13)
- Ppp1r1b (protein phosphatase 1, regulatory inhibitor subunit 1B)
- Cnr1 (cannabinoid receptor 1)
- Igf2 (insulin-like growth factor 2)

Genes annotated directly: involved in, IBA (5):
- Chrna1 (cholinergic receptor nicotinic alpha 1 subunit)
- Chrna2 (cholinergic receptor nicotinic alpha 2 subunit)
- Chrna3 (cholinergic receptor, nicotinic, alpha polypeptide 3)
- Chrna6 (cholinergic receptor, nicotinic, alpha polypeptide 6)
- Chrnb3 (cholinergic receptor, nicotinic, beta polypeptide 3)

Further genes annotated to more specific terms (11):
- Chrnb1 (cholinergic receptor nicotinic beta 1 subunit)
- Ppara (peroxisome proliferator activated receptor alpha)
- Nfkb1 (nuclear factor of kappa light polypeptide gene enhancer in B cells 1, p105)
- Grm2 (glutamate receptor, metabotropic 2)
- Bad (BCL2-associated agonist of cell death)
- Kcnj11 (potassium inwardly rectifying channel, subfamily J, member 11)
- Htr2c (5-hydroxytryptamine (serotonin) receptor 2C)
- Oprl1 (opioid receptor-like 1)
- Rela (Rela proto-oncogene, NFKB subunit)
- B2m (beta-2 microglobulin)
- Tnf (tumor necrosis factor)

GO term: response to nicotine
Any process that results in a change in state or activity of a cell or an organism (in terms of movement, secretion, enzyme production, gene expression, etc.) as a result of a nicotine stimulus.
Identifier: GO:0035094
Parent terms: is a response to chemical
Child terms with annotated genes: behavioral response to nicotine (12); cellular response to nicotine (9)
